Phenotype: abnormal liver copper level
Species: Mus musculus
Database: Mouse Genome Informatics, Mammalian Phenotype annotations of single-gene genotypes
Description: anomaly in the amount of copper present in the liver tissue
Identifier: MP:0003065
Synonyms: abnormal hepatic copper content; abnormal liver copper concentration
Parent terms: is a abnormal liver morphology; is a abnormal copper level
Child terms with annotated genes: increased liver copper level (3); decreased liver copper level (3)

Genes whose perturbation gives this phenotype (2):
- Cp (ceruloplasmin): Cp<tm1Hrs>/Cp<tm1Hrs> PMID:11461924
- Atp7b (ATPase, copper transporting, beta polypeptide): Atp7b<tm1Tcg>/Atp7b<tm1Tcg> PMID:10441329

Further genes annotated to more specific terms (4):
- Atox1 (antioxidant 1 copper chaperone)
- Atp7a (ATPase, copper transporting, alpha polypeptide)
- Steap3 (STEAP family member 3)
- Sco2 (SCO2 cytochrome c oxidase assembly protein)
